Organism: Homo sapiens
Source: Enrichr library IDG Drug Targets 2022
Set type: protein targets of a drug or compound
Resource: https://drugcentral.org/

Genes (14):
CHRND, CHRM5, CHRNB2, CHRNA2, CHRNB4, CHRM1, CHRNA7, CHRNA3, CHRM4, CHRM2, CHRNA4, CHRNA1, CHRM3, ACHE

Gene set: Carbachol
